MP_ABNORMAL_HAIR_SHEDDING
Mus musculus, MSigDB 2026.2.Mm, Mammalian Phenotype Ontology

anomaly in the hair cycle changes the timing of the hair loss that normally follows the anagen phase

Exact source: MP:0008861

Members (5):
- Dgat1 (diacylglycerol O-acyltransferase 1)
- Farp2 (FERM, RhoGEF and pleckstrin domain protein 2)
- Lrig1 (leucine-rich repeats and immunoglobulin-like domains 1)
- Msx2 (msh homeobox 2)
- Nsun2 (NOL1/NOP2/Sun domain family member 2)
